GO term: meiotic DNA repair synthesis
Species: Homo sapiens
Database: Gene Ontology annotations
Description: During meiosis, the synthesis of DNA proceeding from the broken 3' single-strand DNA end that uses the homologous intact duplex as the template.
Identifier: GO:0000711
Parent terms: is a DNA synthesis involved in DNA repair; is a meiosis I cell cycle process
Aspect: biological process
Evidence codes: IBA biological aspect of ancestor; IEA electronic annotation

Genes annotated directly (2):
- SYCP1 (synaptonemal complex protein 1): involved in, IBA
- SPATA22 (spermatogenesis associated 22): involved in, IEA
